spermidine synthase activity
Arabidopsis thaliana, Gene Ontology annotations

Catalysis of the reaction: S-adenosylmethioninamine + putrescine = 5'-methylthioadenosine + spermidine.

Identifier: GO:0004766
Parent terms: is a transferase activity, transferring alkyl or aryl (other than methyl) groups
Aspect: molecular function
Evidence codes: IBA biological aspect of ancestor; IDA direct assay; IEA electronic annotation; ISS sequence or structural similarity

Genes annotated directly (3):
- SPDS3 (spermidine synthase 3): enables, IDA PMID:12220656; IBA; IEA; ISS PMID:12220656
- SPDS2 (spermidine synthase 2): enables, IDA PMID:12220656; IEA; IBA
- SPDS1 (spermidine synthase): enables, IDA PMID:12220656; IEA; IBA
